Organism: Homo sapiens
Source: Probes & Drugs

Targets (6):
- CYP2D6 (cytochrome P450 family 2 subfamily D member 6 (gene/pseudogene)): biochemical pActivity 4.89
- PIK3CD (phosphatidylinositol-4,5-bisphosphate 3-kinase catalytic subunit delta): biochemical pActivity 6.1
- PIK3CA (phosphatidylinositol-4,5-bisphosphate 3-kinase catalytic subunit alpha): biochemical pActivity 5.18
- CYP2C9 (cytochrome P450 family 2 subfamily C member 9): biochemical pActivity 5.7
- MTOR (mechanistic target of rapamycin kinase): cellular pActivity 7.42
- PIK3CG (phosphatidylinositol-4,5-bisphosphate 3-kinase catalytic subunit gamma): biochemical pActivity 5.18

Compound: PD129100
